Organism: Mus musculus
Source: miEAA, GO Annotations indirect mature

microRNAs (11):
mmu-miR-296-3p, mmu-miR-5098, mmu-miR-212-5p, mmu-miR-1b-3p, mmu-miR-340-5p, mmu-miR-3108-5p, mmu-miR-3086-3p, mmu-miR-190a-5p, mmu-miR-5046, mmu-miR-1251-5p, mmu-miR-15a-5p

microRNA set: negative regulation of platelet-derived growth factor receptor-alpha signaling pathway (GO:2000584)
